GO term: Cdc73/Paf1 complex
Species: Candida parapsilosis CDC317
Database: Gene Ontology annotations
Description: A multiprotein complex that associates with RNA polymerase II and general RNA polymerase II transcription factor complexes and may be involved in both transcriptional initiation and elongation. In Saccharomyces the complex contains Paf1p, Cdc73p, Ctr9p, Rtf1p, and Leo1p.
Identifier: GO:0016593
Synonyms: Paf1 complex; Paf1p complex
Parent terms: is a transcription elongation factor complex; part of RNA polymerase II, holoenzyme
Aspect: cellular component
Evidence codes: IEA electronic annotation

Genes annotated directly (1):
- CPAR2_406780 (uncharacterized protein): part of, IEA
